Phenotype: olfactory region
Species: Danio rerio
Database: ZFIN single-gene phenotypes, by affected structure or process
Description: Anatomical cluster that is located in the anterior region of the cranium and provides structural support for the peripheral olfactory organ.
Identifier: ZFA:0000351
Synonyms: ethmoid region
Parent terms: is a anatomical cluster; part of cranium
Child terms with annotated genes: nasal bone (4); parasphenoid (29); neurocranial trabecula (82); ethmoid cartilage (137); kinethmoid bone (4)
Aspect: zebrafish anatomy

Genes whose perturbation gives this phenotype (4):
- b3galt6 (beta-1,3-galactosyltransferase 6): (decreased size) b3galt6<cmg20/cmg20> ZDB-PUB-201229-37
- col11a2 (collagen, type XI, alpha 2): (hypoplastic) col11a2<sa18324/+> ZDB-PUB-180927-4
- nolc1 (nucleolar and coiled-body phosphoprotein 1): (hypoplastic) WT + MO1-nolc1 + MO2-nolc1 ZDB-PUB-120202-16
- prokr1b (prokineticin receptor 1b): (neuron projection decreased amount) prokr1b<ct814/ct814>; zf103Tg ZDB-PUB-200508-5

Further genes annotated to more specific terms (168):
adamts2a, adarb1a, ahr2, alx1, alx3, arl6ip1, atg7, bap1, bil, bka, boc, capzb, ccn2a, chd7, chn, chsy1, clcn7, cnbpa, colec11, cops6, cpsf4, crispld2, crocc2, cygb1, cyld,
cyld2, cyp26b1, disc1, disp1, dlx1a, dlx2a, dmrt2b, duk, dul, dvl2, dzip1, eftud2, eif3f, elf3, enpp1, esf1, esr1, faf1, fgf10a, fgf20a, fgf20b, fgf8a, fgfr2, fosab, foxd3,
foxe1, foxh1, frzb, fzd6, fzd7a, gad1b, gata3, gdf11, gli1, gli2a, gnptab, gpatch3, gpc4, gria2a, ham, hdac4, hes4, hmgcrb, ids, ift80, ipo8, itpr1b, josd1, kat2a, kat2b,
kdm6a, kmt2d, leo1, loxl3b, lrp13b, lrp5, lyo, macc1, mecom, med14, mir140, mir27a, mynn, nansa, ndnf, nkx3-2, noc, nomo, nr3c1, nsd2, nucleolin, ocrl, ostn, panx3, pappa2,
pax9, pcdh19, pdgfaa, pdgfra, phf8, pitx2, pkdccb, pknox1.1, pold1, polr1a, polr1c, polr1d, prdm16, prdm1a, prdm5, rax, rbm24a, rnf2, rptor, rspo3, s1pr2, ser, shoc2, skib, smad5,
smchd1, sox9a, sox9b, sp7, specc1lb, spns2, taf1, taf5, tasp1, tcf7l1a, tfap2a, tgfb2, tgfb3, thi, tinagl1, tnfaip3, trpm7, tshz2, ttc8, uchl3, unm_mh18, unm_t30539, unm_tft72, unm_tq235b, unm_tx224,
usp15, usp18, usp20, usp24, usp25, usp39, usp44, usp48, usp5, uxs1, vcpip1, vgll2a, wnt3a, wnt5b, wnt9a, wnt9b, zfhx4, zic2a
